4930453N24Rik
Mus musculus, miEAA, NPInter mature

microRNAs (6):
- mmu-miR-1907
- mmu-miR-206-3p
- mmu-miR-344d-3p
- mmu-miR-344e-3p
- mmu-miR-410-3p
- mmu-miR-6240
